# CALCIUM CARBONATE

Organism: Homo sapiens
Source: DSigDB
Evidence: text mining of abstracts

Genes named with it (25):
- ACACA (acetyl-CoA carboxylase alpha): PMID 23807473, 21473588, 23646881, 21458575, 20020762, 21788149
- ALB (albumin): PMID 21286881, 22386818, 21351515, 20438539, 21178378, 24083171
- ASRGL1 (asparaginase and isoaspartyl peptidase 1): PMID 21584658, 24144040, 24224461, 20213262, 22808742, 22295813
- CEACAM1 (CEA cell adhesion molecule 1): PMID 20044757, 20033925, 22665163, 20535607, 23806773, 22232638
- CFB (complement factor B): PMID 24265732, 24050836, 23760476, 24210054, 24678727, 23915181
- CROT (carnitine O-octanoyltransferase): PMID 23409939, 20924652, 24676480, 21221694, 21731681
- CSN2 (casein beta): PMID 23263363, 21329327, 24803688, 22413866, 23455343, 24479283
- CYLD (CYLD lysine 63 deubiquitinase): PMID 19616099, 23610039, 23827604, 20850546, 20795717, 20369864
- DNER (delta/notch like EGF repeat containing): PMID 22578525, 22783615, 24240148, 21473269, 20698273, 23473569
- FGF23 (fibroblast growth factor 23): PMID 21771755, 23697346, 23391319, 22874110, 20861820, 21730210
- GTF2A1L (general transcription factor IIA subunit 1 like): PMID 20369864, 23692337, 23933391, 20656035, 24364958, 23387936
- INS (insulin): PMID 22832093, 24275529, 21851095, 22920574, 21526081, 23900423
- LDHA (lactate dehydrogenase A): PMID 22670625, 25028650, 24734228, 24909119, 21128485, 24324966
- MINDY3 (MINDY lysine 48 deubiquitinase 3): PMID 24251096, 23006567, 20171896, 23409939, 23929462, 24584662
- MRS2 (magnesium transporter MRS2): PMID 20682207, 22153901, 20635084, 22722080, 21803718, 24251155
- MUC7 (mucin 7, secreted): PMID 21717733, 21634155, 20734494, 23379156, 20651886, 23211335
- PLA2G1B (phospholipase A2 group IB): PMID 21401448, 21401448, 24748133, 24748133, 20595020, 20595020
- PTH (parathyroid hormone): PMID 22013957, 24976761, 21338802, 20934856, 19946776, 23615577
- SERPINA6 (serpin family A member 6): PMID 22338928, 21088914, 21635981, 20030311, 23668874, 21333245
- SLC25A20 (solute carrier family 25 member 20): PMID 23156777, 24015553, 21977663, 21972564, 24649684, 21877545
- SLC7A1 (solute carrier family 7 member 1): PMID 24048961, 24059356, 21608255, 24063426, 22724538, 24402083
- SNRPB (small nuclear ribonucleoprotein polypeptides B and B1): PMID 21411942, 21277197, 20658411, 24288988, 21275259, 22047724
- TBX1 (T-box transcription factor 1): PMID 21114320, 21507412, 21473269, 24035797, 22798241
- TMEM259 (transmembrane protein 259): PMID 22345137, 23340665, 22421918, 24037482, 23907218
- TRAPPC9 (trafficking protein particle complex subunit 9): PMID 23892134, 23967249, 21072917, 23600992, 23937146
